ABC-type heme transporter activity
Gallus gallus, Gene Ontology annotations

Catalysis of the reaction: ATP + H2O + heme(in) = ADP + phosphate + heme(out).

Identifier: GO:0015439
Synonyms: ATP-dependent heme transmembrane transporter activity; haem-transporting ATPase activity; heme-transporting ATPase activity
Parent terms: is a heme transmembrane transporter activity; is a ABC-type transporter activity
Aspect: molecular function
Evidence codes: IBA biological aspect of ancestor; IEA electronic annotation

Genes annotated directly (1):
- ABCB6 (ATP binding cassette subfamily B member 6): enables, IEA; IBA
